# 5637

Organism: Homo sapiens
Source: Harmonizome dataset COSMIC Cell Line Gene CNV Profiles
Set type: cell line
Association: gene-cell line associations by copy number variation of gene across cell lines
Measurement: copy number variation by microarray

High copy number (63):
- SRGAP3 (SLIT-ROBO Rho GTPase activating protein 3)
- THUMPD3 (THUMP domain 3 tRNA guanosine methyltransferase)
- LHFPL4 (LHFPL tetraspan subfamily member 4)
- SRGAP3-AS3 (SRGAP3 antisense RNA 3)
- SETD5 (SET domain containing 5)
- TMEM40 (transmembrane protein 40)
- MIR885 (microRNA 885)
- IL17RC (interleukin 17 receptor C)
- IL17RE (interleukin 17 receptor E)
- GHRL (ghrelin and obestatin prepropeptide)
- OGG1 (8-oxoguanine DNA glycosylase)
- BRK1 (BRICK1 subunit of SCAR/WAVE actin nucleating complex)
- FANCD2 (FA complementation group D2)
- SEC13 (SEC13 homolog, nuclear pore and COPII component)
- FBLN2 (fibulin 2)
- IRAK2 (interleukin 1 receptor associated kinase 2)
- SLC6A1 (solute carrier family 6 member 1)
- SLC6A1-AS1 (SLC6A1 antisense RNA 1)
- MTMR14 (myotubularin related protein 14)
- ATP2B2 (ATPase plasma membrane Ca2+ transporting 2)
- TATDN2 (TatD DNase domain containing 2)
- PRRT3 (proline rich transmembrane protein 3)
- JAGN1 (jagunal vesicle mediated transporter 1)
- LINC00852 (long independently transcribed non-coding RNA 852)
- CPNE9 (copine family member 9)
- HRH1 (histamine receptor H1)
- CAMK1 (calcium/calmodulin dependent protein kinase I)
- RPL32 (ribosomal protein L32)
- RPUSD3 (RNA pseudouridine synthase D3)
- TTLL3 (tubulin tyrosine ligase like 3)
- FANCD2OS (FANCD2 opposite strand)
- SLC6A11 (solute carrier family 6 member 11)
- CRELD1 (CRELD disulfide isomerase 1)
- LINC00620 (long independently transcribed non-coding RNA 620)
- NUP210 (nucleoporin 210)
- PRRT3-AS1 (PRRT3 antisense RNA 1)
- ARPC4 (actin related protein 2/3 complex subunit 4)
- CIDECP1 (CIDEC pseudogene 1)
- CIDEC (cell death inducing DFFA like effector c)
- TADA3 (transcriptional adaptor 3)
- GHRLOS (ghrelin opposite strand/antisense RNA)
- ARPC4-TTLL3 (ARPC4-TTLL3 readthrough)
- BRPF1 (bromodomain and PHD finger containing 1)
- CAND2 (cullin associated and neddylation dissociated 2 (putative))
- LOC401052
- FGD5P1 (FYVE, RhoGEF and PH domain containing 5 pseudogene 1)
- WNT7A (Wnt family member 7A)
- EMC3 (ER membrane protein complex subunit 3)
- TPRXL (tetrapeptide repeat homeobox like (pseudogene))
- VHL (von Hippel-Lindau tumor suppressor)
- HDAC11 (histone deacetylase 11)
- MKRN2 (makorin ring finger protein 2)
- TSEN2 (tRNA splicing endonuclease subunit 2)
- RAF1 (Raf-1 proto-oncogene, serine/threonine kinase)
- HDGFL1 (HDGF like 1)
- SOX4 (SRY-box transcription factor 4)
- PPARG (peroxisome proliferator activated receptor gamma)
- PRL (prolactin)
- E2F3 (E2F transcription factor 3)
- LINC00606 (long independently transcribed non-coding RNA 606)
- ATG7 (autophagy related 7)
- IQSEC1 (IQ motif and Sec7 domain ArfGEF 1)
- CDKAL1 (CDKAL1 threonylcarbamoyladenosine tRNA methylthiotransferase)

Low copy number (2):
RBFOX1, CES1P1
